interleukin-18 receptor complex
Bos taurus, Gene Ontology annotations

A protein complex that binds interleukin-18; comprises an alpha and a beta subunit.

Identifier: GO:0045092
Synonyms: IL-18 receptor complex
Parent terms: is a plasma membrane signaling receptor complex
Aspect: cellular component
Evidence codes: IEA electronic annotation

Genes annotated directly (2):
- IL18RAP (interleukin 18 receptor accessory protein): part of, IEA
- IL18R1 (interleukin 18 receptor 1): part of, IEA
